Urothelium
Homo sapiens, miEAA, miRWalk Organs mature

microRNAs (5):
hsa-miR-145-5p, hsa-miR-99a-5p, hsa-miR-129-5p, hsa-miR-100-5p, hsa-miR-125b-5p
